microRNA set: UGUAUUU
Species: Mus musculus
Database: miEAA, miRBase Seed family mature

microRNAs (1):
- mmu-miR-6951-5p
